GO term: glossopharyngeal nerve morphogenesis
Species: Rattus norvegicus
Database: Gene Ontology annotations
Description: The process in which the anatomical structure of the glossopharyngeal nerve is generated and organized. Various sensory and motor branches of the glossopharyngeal nerve supply nerve connections to the pharynx and back of the tongue. The branchial motor component contains motor fibers that innervate muscles that elevate the pharynx and larynx, and the tympanic branch supplies parasympathetic fibers to the otic ganglion.
Identifier: GO:0021615
Parent terms: is a cranial nerve morphogenesis; part of glossopharyngeal nerve development
Aspect: biological process
Evidence codes: IEA electronic annotation; ISO sequence orthology

Genes annotated directly (4):
- Hoxa3 (homeobox A3): acts upstream of or within, ISO | involved in, IEA
- Hoxb3 (homeo box B3): acts upstream of or within, ISO
- Hoxd3 (homeo box D3): acts upstream of or within, ISO
- Plxna4 (plexin A4): acts upstream of or within, ISO
